Organism: Homo sapiens
Source: DrugCentral

Targets (10):
- SCN10A (sodium voltage-gated channel alpha subunit 10): blocker; mechanism of action; ion channel
- SCN11A (sodium voltage-gated channel alpha subunit 11): blocker; mechanism of action; ion channel
- SCN1A (sodium voltage-gated channel alpha subunit 1): blocker; mechanism of action; ion channel
- SCN2A (sodium voltage-gated channel alpha subunit 2): blocker; mechanism of action; ion channel
- SCN3A (sodium voltage-gated channel alpha subunit 3): blocker; mechanism of action; ion channel
- SCN4A (sodium voltage-gated channel alpha subunit 4): blocker; mechanism of action; ion channel
- SCN5A (sodium voltage-gated channel alpha subunit 5): blocker; mechanism of action; ion channel
- SCN7A (sodium voltage-gated channel alpha subunit 7): blocker; mechanism of action; ion channel
- SCN8A (sodium voltage-gated channel alpha subunit 8): blocker; mechanism of action; ion channel
- SCN9A (sodium voltage-gated channel alpha subunit 9): blocker; mechanism of action; ion channel

Compound: eslicarbazepine acetate
